Organism: Homo sapiens
Source: ChEA3 tissue library, prostate
Content: genes co-expressed with the factor in samples of this tissue

Co-expressed genes (300):
ZNF670, TATDN3, RIMKLBP2, TSNAX-DISC1, TUBA5P, ZC3H11B, RP11-456P18.2, KCNJ9, HNRNPA1P59, RP4-597J3.1, RP11-382D8.3, FCF1P7, RP11-333E13.4, FIRRM, AC004824.1, AC004824.2, SPRTN, RP11-430C7.2, RP11-820K3.3, OR3D1P, FTH1P25, OBSCN-AS1, SWT1, FABP7P1, CIBAR1P2,
ADCY10, DDX59, RP11-175B9.2, HLX, LDHBP1, HMGN2P19, RP11-536L3.4, CATSPERE, OR14A16, FMO3, CYCSP4, DRC12, OR13G1, LAMTOR5P1, DDX50P1, OR1C1, AL645728.1, RP11-211A18.1, IGHVII-23-1, RP11-384B12.3, CHCHD4P5, KBTBD12, IL10, MAP10, AL353662.1,
AC090804.1, CLDN19, TPM3P7, DISP1, SETP10, COLGALT2, NDUFAF4P4, RP11-29H23.7, VDAC1P4, AC019097.7, RD3, SLAMF1, RP11-544M22.3, PPIAL4E, KCNK2, ZNF101P2, EFHB, GPR52, TMEM169, RP1-206D15.5, RBBP5, RP11-378J18.6, RP11-296O14.2, RP4-809F4.1, ZNF620,
RP11-383G10.3, DUSP28, PACC1, CTA-253N17.1, METTL18, GLRX2, SCTR, CLEC4M, FTLP6, ERFE, RP11-134G8.6, TMEM81, RP1-102G20.4, EIF3EP2, RPSAP16, RP11-345I18.4, VSTM1, VASH2, FASLG, FAM78B, NLRP3, GPR37L1, TADA1, ZMYND10, OR2L2,
RPL23AP23, USP9YP3, AC073657.1, CEP76, RP4-631H13.4, RP11-382D8.5, AXDND1, MRPS14, ZNF695, GS1-304P7.2, RP11-452J6.2, TRPM1, RP11-488L18.6, ZNF425, RP11-486G15.1, FLACC1, RP11-46A10.8, AC083899.1, C1orf167, FBXO36, RP1-34L19.1, TEDDM1, DRC7, RP11-21M7.2, OR6F1,
FANCD2OS, RP11-439E19.6, PPIAP19, RP11-291L19.1, CFHR1, TRMT1L, GJC2, HSD17B7P1, ZNF835, NLRP11, PLEKHA8P1, PNPLA5, RP11-565P22.6, RPSAP18, TGIF2P1, OR14A2, CNGB1, RP11-488L18.3, KLHDC8A, C2orf15, EXOC8, VSX1, STMND1, SSX5, PRR13P1,
BEST2, BANF1P4, FAM204BP, GABRR1, TMEM17, RP11-312B8.2, CDCA4P4, FAM177B, ARIH2OS, ASB18, RP11-267N12.2, CCNJP2, ASPRV1, AC013264.1, CTA-215D11.4, PGBD4P8, RP11-585F1.6, RPL21P23, EEF1A1P32, HDAC1P2, RP11-480I12.9, IHO1, DEPDC4, RP5-1092L12.2, ZNF2,
MROH9, HMGB1P39, C1orf105, OR13Z2P, AC005517.3, GPR26, TLR5, TPRX1, FSAF1, USP29, RP11-466F5.6, TTPA, AP000705.8, MTND5P21, RP11-397P13.6, FMO6P, ARPC3P2, TAF5L, GLB1L, GPATCH2, LRRC37A5P, SDE2, GGPS1, MFSD2B, OR1AB1P,
CCDC150, FFAR4, RGS18, OR2L6P, GRK7, YWHAQP5, AGBL2, MPZ, TTC13, MAP3K15, PEBP1P3, DNM3, IL24, OR2L8, DMBT1L1, RP11-363I22.3, NME6, AC009967.3, LDHAP2, ARL5C, PANK1, LRRN2, LIPT1, RP11-173A6.2, FLJ42102,
HNF4A, PANO1, MISO1, RP4-791K14.2, PDC, CROCC2, HARBI1, PRORY, IZUMO2, CIDECP1, GS1-115G20.2, PDCL3P6, PRLHR, SPATA46, SCYL3, RENBP, NVL, INSL4, PTPRVP, RP11-551G24.2, SLC36A3, RP11-397P13.7, IGDCC3, TRIM67, BPNT1,
DUTP6, AL356289.1, CCDC158, GOLT1A, RP1-224A6.8, CIAO2AP2, RP11-568G11.4, UPB1, AL132640.1, CLK3P2, MTPAP, FCF1P2, TBX19, OR2T32P, RPS6P20, TAF1A, RP11-466F5.3, FO538757.2, SLC36A2, MTATP8P1, RPL6P2, AC007347.1, RP11-111H13.1, ZNF648, SLC25A39P1,
TOMM40L, SPATA31H1, EIF4A2P2, AP000687.1, RBM44, ZBTB3, ADAM5, FTOP1, FCGR2C, ZCWPW2, CASP16P, CCR3, C1orf146, PPOX, ADGRF3, RP11-313J2.1, TBCAP2, UCN, FNBP1P1, CCDC121, RP1-308E4.1, ESPNL, TFB2M, SEC14L1P1, RP11-208P4.1

Transcription factor: ZNF669 (zinc finger protein 669)
